# decreased urine pH

Organism: Mus musculus
Source: Mouse Genome Informatics, Mammalian Phenotype annotations of single-gene genotypes

increased urine acidity

Genes whose perturbation gives this phenotype (12):
- Agtrap (angiotensin II, type I receptor-associated protein): Agtrap<Gt(XE129)Byg>/Agtrap<Gt(XE129)Byg> PMID:20093357
- Atp6v0a4 (ATPase, H+ transporting, lysosomal V0 subunit A4): Atp6v0a4<tm1.1Fekf>/Atp6v0a4<tm1.1Fekf> PMID:22872862
- Clcn5 (chloride channel, voltage-sensitive 5): Clcn5<tm1Tjj>/Y PMID:11099045; Clcn5<tm2.1Tjj>/Y PMID:20430975; Clcn5<tm1Tjj>/Y PMID:20430975
- Cldn16 (claudin 16): Cldn16<tm1.1Dmu>/Cldn16<tm1.1Dmu> PMID:20147368
- Kctd1 (potassium channel tetramerisation domain containing 1): Kctd1<Mhdahst014>/Kctd1<+> PMID:28818080
- Mocos (molybdenum cofactor sulfurase): Mocos<em2(IMPC)Ics>/Mocos<em2(IMPC)Ics> PMID:35372998
- Oxgr1 (oxoglutarate (alpha-ketoglutarate) receptor 1): Oxgr1<tm1(KOMP)Vlcg>/Oxgr1<tm1(KOMP)Vlcg> PMID:23934124
- Slc26a4 (solute carrier family 26, member 4): Slc26a4<tm1Sole>/Slc26a4<tm1Sole> PMID:20375274
- Slc2a9 (solute carrier family 2 (facilitated glucose transporter), member 9): Slc2a9<tm1.2Thor>/Slc2a9<tm1.2Thor> PMID:19706426
- Slc4a4 (solute carrier family 4 (anion exchanger), member 4): Slc4a4<tm1Ges>/Slc4a4<tm1Ges> PMID:26224717; Slc4a4<tm1Ges>/Slc4a4<+> PMID:26224717; Slc4a4<tm1.1Slin>/Slc4a4<tm1.1Slin> PMID:21228764
- Trpv5 (transient receptor potential cation channel, subfamily V, member 5): Trpv5<tm1Bind>/Trpv5<tm1Bind> PMID:14679186; Trpv5<Hcalc1>/Trpv5<Hcalc1> PMID:23383183
- Umod (uromodulin): Umod<tm1Xrw>/Umod<tm1Xrw> PMID:20591941; Umod<tm1.1Rvt>/Umod<+> PMID:28325753; Umod<tm1.1Rvt>/Umod<tm1.1Rvt> PMID:28325753

Identifier: MP:0009350
Synonyms: acidic urine
Parent terms: is a abnormal urine pH
